PMC6719800-NIHMS1538149-supplement-2.xlsx-F 2-PCPA UP TFs-GeneName
Homo sapiens, Enrichr library Rummagene signatures

Study: PMC6719800
Set type: gene sets mined from supplementary tables of open-access papers
Resource: https://rummagene.com/

Labelled up (135):
- TERF2IP (TERF2 interacting protein)
- PTTG1 (PTTG1 regulator of sister chromatid separation, securin)
- CARD11 (caspase recruitment domain family member 11)
- KIAA1958 (KIAA1958)
- IRF6 (interferon regulatory factor 6)
- ZNF185 (zinc finger protein 185 with LIM domain)
- HES6 (hes family bHLH transcription factor 6)
- HR (HR lysine demethylase and nuclear receptor corepressor)
- MYCL (MYCL proto-oncogene, bHLH transcription factor)
- LSR (lipolysis stimulated lipoprotein receptor)
- ID1 (inhibitor of DNA binding 1)
- ARRB2 (arrestin beta 2)
- DBP (D-box binding PAR bZIP transcription factor)
- OVOL2 (ovo like zinc finger 2)
- EPAS1 (endothelial PAS domain protein 1)
- RNF166 (ring finger protein 166)
- FOXA2 (forkhead box A2)
- TFAP2C (transcription factor AP-2 gamma)
- SORBS2 (sorbin and SH3 domain containing 2)
- NRK (Nik related kinase)
- MXD1 (MAX dimerization protein 1)
- APOBEC3F (apolipoprotein B mRNA editing enzyme catalytic subunit 3F)
- NFATC4 (nuclear factor of activated T cells 4)
- FOXQ1 (forkhead box Q1)
- BARX2 (BARX homeobox 2)
- MAFK (MAF bZIP transcription factor K)
- KIT (KIT proto-oncogene, receptor tyrosine kinase)
- CDK7 (cyclin dependent kinase 7)
- CASZ1 (castor zinc finger 1)
- CFLAR (CASP8 and FADD like apoptosis regulator)
- OVOL1 (ovo like transcriptional repressor 1)
- CTNNBIP1 (catenin beta interacting protein 1)
- TICAM1 (TIR domain containing adaptor molecule 1)
- TFCP2L1 (transcription factor CP2 like 1)
- ZNF750 (zinc finger protein 750)
- SIK1 (salt inducible kinase 1)
- SIGIRR (single Ig and TIR domain containing)
- ZNF48 (zinc finger protein 48)
- EOMES (eomesodermin)
- ITGB2 (integrin subunit beta 2)
- CERS4 (ceramide synthase 4)
- ETV1 (ETS variant transcription factor 1)
- RAPGEF5 (Rap guanine nucleotide exchange factor 5)
- NR1D2 (nuclear receptor subfamily 1 group D member 2)
- SNAI2 (snail family transcriptional repressor 2)
- ZNF182 (zinc finger protein 182)
- LGALS9 (galectin 9)
- VAV1 (vav guanine nucleotide exchange factor 1)
- ZEB1 (zinc finger E-box binding homeobox 1)
- VGLL1 (vestigial like family member 1)
- APOBEC3G (apolipoprotein B mRNA editing enzyme catalytic subunit 3G)
- TRAPPC9 (trafficking protein particle complex subunit 9)
- SCAPER (S-phase cyclin A associated protein in the ER)
- CARHSP1 (calcium regulated heat stable protein 1)
- CLU (clusterin)
- HES5 (hes family bHLH transcription factor 5)
- TRIM8 (tripartite motif containing 8)
- ZBTB7B (zinc finger and BTB domain containing 7B)
- SATB1 (SATB homeobox 1)
- ICAM1 (intercellular adhesion molecule 1)
- S100A9 (S100 calcium binding protein A9)
- CEBPA (CCAAT enhancer binding protein alpha)
- PIM1 (Pim-1 proto-oncogene, serine/threonine kinase)
- MITF (melanocyte inducing transcription factor)
- TGIF1 (TGFB induced factor homeobox 1)
- FOS (Fos proto-oncogene, AP-1 transcription factor subunit)
- HOXD9 (homeobox D9)
- APOBEC3D (apolipoprotein B mRNA editing enzyme catalytic subunit 3D)
- NR1D1 (nuclear receptor subfamily 1 group D member 1)
- PTTG2 (pituitary tumor-transforming 2)
- LGALS9B (galectin 9B)
- JADE1 (jade family PHD finger 1)
- AHR (aryl hydrocarbon receptor)
- REPIN1 (replication initiator 1)
- PCBD1 (pterin-4 alpha-carbinolamine dehydratase 1)
- SALL2 (spalt like transcription factor 2)
- MAFB (MAF bZIP transcription factor B)
- PER3 (period circadian regulator 3)
- NR4A1 (nuclear receptor subfamily 4 group A member 1)
- TUT4 (terminal uridylyl transferase 4)
- APOBEC3H (apolipoprotein B mRNA editing enzyme catalytic subunit 3H)
- GCFC2 (GC-rich sequence DNA-binding factor 2)
- NR2F6 (nuclear receptor subfamily 2 group F member 6)
- LARP1B (La ribonucleoprotein 1B)
- RIPK2 (receptor interacting serine/threonine kinase 2)
- HES2 (hes family bHLH transcription factor 2)
- CREG1 (cellular repressor of E1A stimulated genes 1)
- KLF4 (KLF transcription factor 4)
- SOX6 (SRY-box transcription factor 6)
- E2F2 (E2F transcription factor 2)
- PRKCH (protein kinase C eta)
- E2F5 (E2F transcription factor 5)
- MYCLP1 (MYCL pseudogene 1)
- GRHL1 (grainyhead like transcription factor 1)
- LGALS9C (galectin 9C)
- EHF (ETS homologous factor)
- POLL (DNA polymerase lambda)
- MACC1 (MET transcriptional regulator MACC1)
- FOXN1 (forkhead box N1)
- ZNF664 (zinc finger protein 664)
- NFATC2 (nuclear factor of activated T cells 2)
- TFAP2A (transcription factor AP-2 alpha)
- LGR4 (leucine rich repeat containing G protein-coupled receptor 4)
- RAPGEF4 (Rap guanine nucleotide exchange factor 4)
- SOX7 (SRY-box transcription factor 7)
- MSANTD4 (Myb/SANT DNA binding domain containing 4 with coiled-coils)
- FOXE1 (forkhead box E1)
- TRIM29 (tripartite motif containing 29)
- HES7 (hes family bHLH transcription factor 7)
- RIPK3 (receptor interacting serine/threonine kinase 3)
- PCSK6 (proprotein convertase subtilisin/kexin type 6)
- APOBEC3B (apolipoprotein B mRNA editing enzyme catalytic subunit 3B)
- HOXA10 (homeobox A10)
- IL1B (interleukin 1 beta)
- GRHL2 (grainyhead like transcription factor 2)
- ADAM8 (ADAM metallopeptidase domain 8)
- CRTC1 (CREB regulated transcription coactivator 1)
- MXI1 (MAX interactor 1, dimerization protein)
- NEIL1 (nei like DNA glycosylase 1)
- MAML3 (mastermind like transcriptional coactivator 3)
- ZBTB48 (zinc finger and BTB domain containing 48)
- GRHL3 (grainyhead like transcription factor 3)
- AKNA (AT-hook transcription factor)
- NCOA7 (nuclear receptor coactivator 7)
- DEAF1 (DEAF1 transcription factor)
- SLC39A10 (solute carrier family 39 member 10)
- SYK (spleen associated tyrosine kinase)
- FZD6 (frizzled class receptor 6)
- EGR1 (early growth response 1)
- ADAMTS17 (ADAM metallopeptidase with thrombospondin type 1 motif 17)
- PTTG3P (pituitary tumor-transforming 3, pseudogene)
- VEGFA (vascular endothelial growth factor A)
- S100A8 (S100 calcium binding protein A8)
- ZXDC (ZXD family zinc finger C)
- IRF5 (interferon regulatory factor 5)
